growth cone
Xenopus tropicalis, Gene Ontology annotations

The migrating motile tip of a growing neuron projection, where actin accumulates, and the actin cytoskeleton is the most dynamic.

Identifier: GO:0030426
Parent terms: is a site of polarized growth; part of distal axon
Child terms with annotated genes: growth cone membrane (5); dendritic growth cone (1); axonal growth cone (6); growth cone filopodium (1)
Aspect: cellular component
Evidence codes: IBA biological aspect of ancestor; IEA electronic annotation; ISS sequence or structural similarity

Genes annotated directly (2):
- fmr1 (fragile X messenger ribonucleoprotein 1): located in, ISS; IEA
- abitram (actin binding transcription modulator): located in, ISS; IEA

Genes annotated directly: located in, IEA (19):
cdk5, cyth1, dbn1, dpysl2, dpysl3, elavl4, eps8, exoc3, exoc8, kif21a, kif21b, l1cam, mapk8ip3, myo9a, palld, ptprd, shtn1, tenm2, zpr1

Genes annotated directly: is active in, IBA (6):
cdk5r1, cdk5r2, fkbp15, fscn1, LOC100498128, stmn2

Further genes annotated to more specific terms (8):
- gap43 (growth associated protein 43)
- exoc4 (exocyst complex component 4)
- cobl (cordon-bleu WH2 repeat protein)
- zfyve27 (zinc finger FYVE domain containing 27)
- myo10.2 (myosin 10, gene 2)
- LOC108645698 (shootin-1-like)
- flrt3 (fibronectin leucine rich transmembrane protein 3)
- lamp5 (lysosomal associated membrane protein family member 5)
